# Mdm4 (MDM4 regulator of p53)

Organism: Mus musculus
Source: TFLink, small- and large-scale evidence

Targets (1):
Trp53
